Organism: Homo sapiens
Source: KEA3, Cheng.PPI library
Content: binding partners compiled by Cheng and colleagues

Interacting proteins (7):
- HEATR1 (HEAT repeat containing 1)
- TTBK2 (tau tubulin kinase 2)
- CSN1S1 (casein alpha s1)
- CDK5R1 (cyclin dependent kinase 5 regulatory subunit 1)
- NUP205 (nucleoporin 205)
- TUBB (tubulin beta class I)
- GABARAPL2 (GABA type A receptor associated protein like 2)

Kinase: TTBK1 (tau tubulin kinase 1)
